# Brain Injuries

Organism: Homo sapiens
Source: Harmonizome dataset HuGE Navigator Gene-Phenotype Associations
Set type: phenotype
Association: gene-phenotype associations by automated GWAS curation
Measurement: genetic association by text-mining

Genes (36):
SLC6A4, BDNF, AGTR1, ADORA1, HTR2A, MME, IL1B, GAD2, BCL2, IL6, TPH2, SLC6A3, BMX, NOS3, CETP, TNF, APOE, AQP4, COMT, WWC1, AGT, IL1A, TP53, TGFB1, DRD2,
ABCC1, ANKK1, PARP1, GAD1, MTHFR, ABCC2, ACE, NGB, HTR1A, CYP19A1, ABCB1
